# Galloway-Mowat syndrome 5

Organism: Rattus norvegicus
Source: Alliance of Genome Resources disease annotations
Evidence codes: IEA electronic annotation

A Galloway-Mowat syndrome that has material basis in homozygous mutation in the TPRKB gene on chromosome 2p13.

Associated genes (1):
- Tprkb (Tp53rk binding protein): implicated via orthology, IEA based on TPRKB (Hsa)

Identifier: DOID:0080247
Synonyms: GAMOS5; TPRKB-RELATED DISORDER
Parent terms: is a Galloway-Mowat syndrome
